RBBP4 (RB binding protein 4, chromatin remodeling factor) (part 3 of 5)
Homo sapiens, GTRD 20.06

Method: at least one ChIP-seq meta-cluster of the factor in the promoter, -1000 to +100 bp from the transcription start site

Bound genes, continued:
AC083880.1, CA5BP1, LINC02022, ACBD7, MYL12A, SNHG10, CASP2, HOOK3, H2BC18, LTO1, DEK, SCRN2, AC055811.3, ENSG00000261884, LINC01145, DIDO1, RNF44, ZNF789, SMIM5, MED1, TCP11L1, GLT8D2, LINC01993, ENSG00000248101, BPTF,
ENSG00000279407, COG7, ELAVL2, MED4, BSDC1, SPATS2L, LIPT1, HAGH, MECOM, EDA, ID2-AS1, CSNK2B, ADPGK, RTTN, AL139807.1, FOXN4, COA4, AC091965.1, BUB1, AC009292.2, RRM2, NME1-NME2, ENSG00000280321, PSMC2, TTI1,
AL365295.1, ZNF529, KATNIP, OPA1, RNU4-1, RNF220, TUBA4B, ENSG00000259171, RPE65, ADD3, ENSG00000234281, PTOV1-AS1, SETD5, PIDD1, CAMK2D, PARD3, ZNF594-DT, ZNRF3, LGR5, UBQLN1, MIR1915HG, PPP2R5B, ENSG00000223546, AC097358.2, CIC,
CCDC74B, TFEB, MATR3, CHMP7, SLC8A2, PARP1, GALNT15, ENSG00000215447, VGLL4, MIR4754, NDE1, SAMD8, SIX2, SLC25A18, HGFAC, ENSG00000279065, WASF3, CCNL1, NUDCD1, PSMD12, ITGA7, TXNRD2, ENSG00000227775, DNAAF4-CCPG1, ACSF3,
ENSG00000279992, RPL7, LINC02172, CAPN10, ING1, TTL, RFXANK, FBXO48, WDPCP, SMIM30, TCEANC, CLTA, CDK5RAP3P1, BCLAF1, S100A4, RABGEF1, RPL7AP47, AC090692.1, GLRX3, BRF1, ZNF354A, ZNF563, PHYKPL, ENSG00000235285, DCTN3,
RBM34, NACC1, ENSG00000280040, LAD1, YWHAB, VSTM2A-OT1, INKA2-AS1, MGAT5B, POLR1B, PLCG1-AS1, ENSG00000259372, TDG, PACS2, AC016738.1, ENSG00000198106, SRXN1, ZBED11, MICAL1, ETS1, METTL14-DT, RNY4, PIK3R1, ENSG00000275406, MIR4500HG, SERPINH1,
SLC35C1, SPINT1, AL138812.1, CDADC1, ZNF852, ENSG00000220347, ZNF367, AC008676.1, SDAD1, AC021242.3, PEAK3, NEUROD4, MAPK8, ZNF664, GRAMD1B, LOC105373418, ZSWIM3, PPA1, LDLRAP1, USP46, PIP4P2, HYI-AS1, ELP4, TREX2, LINC02733,
MRPS31, ADGRB3, ITPA, LOC124902453, TAF13, ARHGAP23, LSM8, SF3B2, ARL17B, SNORD46, ENSG00000226592, HRC, NBR1, PON1, KCNJ5, CABLES2, PDK1, OARD1, ENSG00000267475, PAPLN, ARF5, HCFC1-AS1, IRX2, SEPTIN7P9, AC010997.3,
CREBRF, CEP135, EDEM2, HIBCH, RGS16, RASGRP3, ENSG00000267760, PWWP3A, USP12, TMED8, RAB11FIP5, DRAP1, NCK1, ENSG00000224358, TBK1, ENSG00000205056, UQCRB-AS1, IL20, ERN1, DDAH1, DENND5B, AC020765.2, MYH11, Y_RNA, TCEAL8,
AC001226.1, HERC3, NRAV, PCYT1A, SIN3B, ACTL6A, SMIM14, ZNF222, ENSG00000253882, ATG7, FAM185A, ST3GAL2, ENSG00000256646, LOXL2, PGM5P3-AS1, LOC124900561, LINGO1, AC004233.2, ATP5F1A, FCF1, ENSG00000273084, XPO1, SESTD1, EMX1, ENSG00000267477,
AC092944.1, SNRPD1, ATP2A1-AS1, ENSG00000255513, ITGA1, CHFR, KBTBD6-DT, CD320, MAP3K5, POLR2B, KAT2A, AC007405.3, STAU1, CCDC42, MCOLN1, KIAA1217, GMPR, HABP2, EFTUD2, HDAC11, AC137630.3, TMEM160, AC005759.1, YOD1, APPL2,
TRABD2B, TRMT9B, ENSG00000185168, XRCC4, EIF1, TMF1, FAM133B, PHF12, H2BC17, RNF145, UBE2D2, DCLK1, INTS6, HMGA2-AS1, LRCH3, LMO1, ENSG00000279878, NOC4L, SMARCC1, MTERF3, USP41P, RIIAD1, MMP14, FNBP4, NUSAP1,
ENSG00000272381, CALCOCO2, EIF2A, RALA, PRMT1, PHF20L1, FBXW4, ATP1B3, RAP2A, NT5C, ICMT, LINC00853, DDX49, TTC36-AS1, REV1, S1PR3, TACR3, NSMCE1, CNIH3, IFI27L2, LINC00570, MTA3, ARL15, C14orf93, RNU7-27P,
PSMA3-AS1, SNORD12C, EFNB1, ANKMY2, ENSG00000254333, PCDHGB7, HERPUD2, SRPK3, ENSG00000251209, LINC01998, ENSG00000223935, TLE1, FAM135A, EEIG1, SYCP2, INTS4, ENSG00000253553, AC145285.3, PGM3, AC078846.1, WDR90, ANKRD37, CUL2, TMEM139, DRAM2,
AC068580.1, BIRC6, SNORA24, COQ7-DT, AC126755.3, UBAC2-AS1, ENSG00000225807, GPR137, SPARC, STXBP6, CLK3, SNX30, ARRDC4, RHOF, ENSG00000213904, IL6ST-DT, FOXRED1, MFF, ENSG00000272752, CRCP, SLC52A3, ENSG00000275198, LLPH, HMGN2, ZNF383,
CC2D1A, ENSG00000261886, SRPRA, ALPK1, ELK3, CNNM2, ARHGEF25, ZNF579, ENSG00000259286, IDH3B, PRPF6, SET, NUBP2, BRME1, HSF2, VAMP8, MYOM2, SLC43A3, ENSG00000229944, ANO6, PIGC, DHRS11, GSR, ADNP-AS1, IRF2,
CST9, ENSG00000230731, SQSTM1, PIAS4, TM7SF2, ZNF714, ZNF84-DT, AP3M2, POLB, R3HCC1L, COX7A1, FAM86HP, GPR17, SPAG8, ADSL, ZNF56P, ENSG00000280161, HOXC5, GATB, ZFAND2B, PDIA2, AC019254.1, VPS13C, SCD, MIR5588,
FAM114A1, ENSG00000259380, RPL4, LIF-AS1, MTCL2, SLC26A2, EML6, EFNA3, PABIR2, AKAP13, DENND4B, NRDC, SAAL1, ENSG00000267280, EDN1, AC068831.6, CTXN2, NMT1, ENSG00000260233, ENSG00000271784, ARGLU1, SEC61A1, CA13, C4orf36, SH2D4A,
ANK1, CZIB-DT, MPV17, UBE3A, ENSG00000272916, SART1, COX6C, FAM169BP, HINFP, FASTKD5, TMEM259, FAXC, CMTM3, KIAA0232, JMJD1C, LOC100128093, RIN3, PIM3, ENSG00000240429, TIRAP-AS1, TRBV13, CD163L1, FZR1, PPM1N, NAXE,
CHODL, NINL, NAB1, ASPM, PSTK, QRSL1, RN7SL832P, PEX5L, ENSG00000231294, SPATA1, NUDT16-DT, ENSG00000223495, GNB1L, TAF6L, ZDHHC22, AC078889.1, ATP5MC1, AAR2, ENO3, CNTNAP5, RNF14, IFT56, DYNLT2, MROCKI, KIF22,
ENSG00000256827, FCHSD2, SPART-AS1, NEMF, LMO7, MAN2A1, CDK14, BRWD3, CHTF18, PALM3, ENSG00000227438, RNF19A, DPH6-DT, FOXS1, RGR, WFDC3, STK11, ENSG00000266904, EHD3, SLEAR, CGN, ANKRD50, FAM120B, ZFP30, EFCAB6-DT,
AC005779.2, ENSG00000186301, NENFP3, UBE2T, C19orf47, HIPK2, ZNHIT1, DZANK1, PPIB, UBE2V1P6, CCM2L, ACACA, IPO5, RIOX2, CLTCL1, NEK7, ZNF227, CDC14B, PEX1, ENSG00000273249, C8orf44, NRF1, CRACD, PIK3CA, NARF-AS2,
ANAPC15, MTA2, SEPHS1, KIF13B, SCMH1, EYA2, RCAN1, UBA3, ENSG00000226856, AP005329.3, SH3BGRL, C1GALT1C1, TDRD7, BICC1, PLCG1, DNMT3A, AC090791.1, UBA2, RPL22, MT-TK, ENSG00000258446, ADAMTS5, WASHC2C, SOCS2-AS1, MIR4531,
AC096649.1, GPR199P, OTULINL, ENSG00000267360, LYPD6, SPINDOC, MROH6, GALNTL6, LOC101929566, PLA2G12A, AKT3, MIR759, MRFAP1L2, SLC25A42, LINC02029, ENSG00000236519, ENSG00000233858, AC009271.1, ENSG00000269054, PPDPFL, PIP4K2C, UQCRQ, COA3, ENSG00000225975, LINC00917,
WDR37, RNU4-15P, HSPA5-DT, DNASE1, ENSG00000254842, ZFP28, PAQR3, SMIM10L2B, NES, SMAD5, MIR6124, RPP40, NCAPH, ENSG00000168852, SYS1, LY6G5C, CEMP1, TTC27, RSRP1, MNX1, HMG20A, LBX2, AC096577.1, ENSG00000258989, MTLN,
ENSG00000277602, RASGEF1B, DYRK1B, PKNOX2, EXOC5, DHRS4-AS1, DYNLRB1, TOPBP1, ST6GALNAC3, MUSTN1, ENSG00000274430, DMGDH, CENPX, ENSG00000259905, RAB2B, ENSG00000273734, HNRNPLL, PKD2, AC010198.1, RAB1A, CEP83-DT, STX8, RNA5SP221, CBFA2T2, USP22,
ALKBH6, THAP7, KRT10-AS1, DMAC2, PTBP2, CC2D2A, ENSG00000270607, CAPZB, ADRA1D, AFTPH, CETN3-AS1, SMIM12, SYMPK, NECAP1, AL355490.2, GNPTG, RIBC1, TRPM8, ENSG00000230400, RIC1, ENSG00000268163, ENSG00000272710, ENSG00000270067, UCP2, AL354892.1,
RBM25, LINC01003, AL021707.3, ARFIP1, KNSTRN, LOC124909496, RAD9B, LOC101927557, UBE3B, ARL6IP1, DPH3, AC106739.1, PTPN1, ZNF460, AC008799.2, LOC101928855, ARPP21, ZNF730, TTYH2, NHSL3, CDKN2B, PLS3, GLI1, ACOT7, AP2S1,
PPP1R3E, GOT2, ST7L, SNCA-AS1, PIK3CB, PIGV, SMPD4P1, GCN1, YJU2, GPR162, TASOR, ATP5PD, RPL11, EMBP1, SGPL1, SREK1IP1, FAM47E, MROH1, IKZF4, MRPL57, PPP1R7, TBXAS1, CLEC4D, AC020656.1, SH3KBP1,
RNU2-17P, HSPA1A, RNF214, AL033528.2, RAP1B, PSKH1, GPR107, AGAP1, MEIS1, AC005540.1, GLB1L3, AJ003147.1, SMARCAL1, ENSG00000266473, ZNF420, WDR27, KDM1A, RNA5SP432, ANKRD11-AS2, NRBP1, ENSG00000251131, SH3BP4, CTDP1-DT, RBBP7, APH1A,
FUT3, SNTA1, FLCN, BUB3, ATPAF2, NYAP2, CGGBP1, LIMK2, ANAPC13, CCDC18, ZNF605, HRH1, VPS45, PAICS, ARFGAP1, RPL9P19, AC012307.1, CAMSAP2, CFLAR-AS1, SGK1, SNHG12, KRT7-AS, EPB41, RNU2-2, GCH1,
TRIM3, ELANE, DNAJC14, ZNF107, AC027277.2, BBC3, KCNG4, LOC124904917, ARHGEF9, RCC2, ENSG00000282827, FCGRT, AC015871.4, ELK4, POLR2E, LINC01779, LINC00945, MRPL4, REST, OSBPL9, STX18, SGTA, KHDC1, EXOSC7, FAM47E-STBD1,
TEX38, NECTIN3, SNAPIN, RN7SKP11, MRPL38, TRMT61B, S100A11, HOXA5, NBPF9, ADPRS, HEXA, SLC19A2, AC079305.1, LINC02181, SMG1P1, CYLD, ENSG00000214832, ZNF92, ENSG00000205312, ENSG00000176700, LTK, SELENOF, VDAC2, ENSG00000255864, XRN2,
TIGAR, SPAG6, LINC02212, RUSF1-DT, LOC780529, ZNF638, LOC124904535, GCC2-AS1, SGPP1, DZIP3, KCNIP1-AS1, AL357078.1, ENSG00000233170, YPEL4, ZNF76, ELAPOR2, KLLN, LRRN3, GFOD1, TMEM223, RACGAP1, ZSCAN10, MTFR1L, BHLHE40-AS1, ADPRHL1,
ZDHHC6, GSTM4, BMP2, SLC25A34, ELMOD3, AJUBA, NXPE3, ENSG00000270316, MIR4536-1, JRK, SBF1, ENSG00000276609, RN7SL3, LINC01562, OLFM1, LINC02028, ENSG00000267581, FAM187A, RPL37, ACLY, ZNF830, ENSG00000260000, USP27X-DT, TARDBP, NDUFV2,
SFSWAP, MTMR9, SRP72, SLFNL1, NR3C1, PLD1, KIAA0408, CDS1, SERPINF1, C2orf69, TRMT1, CDH22, SEH1L, CASTOR3P, ENSG00000257433, CNTN2, SEC11A, TPK1, FBXO33, PRCC, POC1B-GALNT4, PELATON, AC022706.1, ZNF75D, MSH2,
ZNF385D-AS2, LINC01445, TRIM35, LOC107985020, ID3, ENSG00000234076, CD99L2, PUSL1, ENSG00000283234, ASPSCR1, ENSG00000273432, KIF18B, KRTCAP2, TSNAX-DISC1, CNN3, NDUFB4, PCSK1, CHD9, CDK5R1, LINC00174, MT-ND6, KLF14, NFAT5, PANX1, LINC02321,
PLXNB2, USP42, SURF1, ENSG00000272476, PFKM, PDE8A, CDK10, ZNF283, PDE11A, AXIN2, CASTOR1, GLIPR2, ENSG00000228293, SGIP1, AL162258.2, SCAMP4, OVOS2P, MAFF, MT-TV, ENSG00000225511, IBA57-DT, FOXN2, IER2, DNAJC24, MCM10,
ENSG00000240875, AC233280.1, TRRAP, ZW10, PDCL, ENSG00000223768, CCDC71L, PET117, LPCAT4, CCDC88A, TMPOP2, SLC39A14, LPAR1, ENSG00000228144, TLDC2, DCAF1, FRG1HP, UBE2Q1, FANCI, ADAMTS17, PCDHAC1, SPRYD7, RAB3GAP1, FAR2, MT-RNR1,
MGAT4B, ENSG00000267282, AP000347.2, TRIM16, LARP1, PSIP1, ANXA6, AKAP8, ENSG00000245750, IGF2BP1, KPNA4, ENSG00000268266, ABCF2, CPT1A, REXO4, RNU6-1084P, PFKP, ZNF398, PEDS1-UBE2V1, IL18R1, FOXP4, H2BC9, LINC01730, GHR, AL160411.1,
MRPL47, OPRM1, SLC12A8, MRM2, TXLNG, FLYWCH1, AKAP10, ZNF24, UBXN2B, MIGA1, DTL, MATN1, RPS20P29, SOX9, C4orf33, NEIL3, AC018814.1, NECTIN1, OBI1, ENSG00000258675, IVD, MIR3178, FBXW5, VWC2L, AQP7,
DLAT, BSG, BOLA3-DT, DPY19L2P1, AC016737.2, INTS13, RBMS3, AC026471.1, PAIP1, GGPS1, SPOP, GIGYF2, AC090948.1, ACVR1B, EIF3M, VAX2, ENSG00000280129, TFPI, PIP5K1B, AL445623.1, NTNG2, ATP6V0D1-DT, TULP4, SH2B2, PEX10,
PIGU, INTS8, NFS1, AL021878.2, UNC45A, FAXDC2, CARF, CASP6, ZNF267, AGPAT4, SNHG1, ENSG00000280233, NSUN5, SH3RF2, STK32B, WDR48, IQSEC1, MIR4672, ATP11C, MTDH, RNA5SP280, PPM1F, NOP10, MZT2B, MICOS10-DT,
COX6CP7, SCN3B, INHBE, TMEM88, APC, TENT5C, TCF12, CDCA5, NRG3, ECI1, ENSG00000279114, RPL6, LINC02268, TRAIP, SFR1, PPP1R11, PSMA6, BMAL1, AL359764.1, MAD2L2, GAB1, TSC22D4, PARGP1, EIF3J-DT, NLK,
KIF26A, TKFC, API5, ITCH, AC144450.1, SP110, AL136298.1, IPMK, DDX18, ERCC6L, CRHR2, KLRK1, AC106789.1, CCT7, CHRM3, MCM8-AS1, WAPL-DT, RTEL1, VAPB, PCED1B, EIF6, GORASP2, NRG2, LETM2, GPBP1L1,
ALOXE3, POLR3GL, AC009118.2, FRMD6, PIGG, DHPS, PRRT3-AS1, AL157392.5, CAMK2N1, TPRKB, AC092634.4, ENSG00000276302, VGF, NSUN2, CEP72, MIR3180-5, TDRD10, KLHDC4, IK, PARM1, SOBP, SNORD26, ENSG00000242759, MTCO3P12, CNOT6L,
FNTA, THAP6, RNU1-2, NUDT19, LOC124902860, ENSG00000227141, IDH1-AS1, MCAM, ADCY4, FGF12-AS2, SDHAF4, BPNT2, UQCC4, GLRA2, E2F5, PALMD, VANGL2, ENSG00000214111, ENSG00000259132, AMZ1, ATP6V1C2, WRNIP1, RPL27A, ENSG00000228242, CDH4,
HPS6, LCN15, GSTCD, SRGAP2C, ARFIP2, EIF1AD, AL118558.3, CARHSP1, ENSG00000251298, AC008764.6, ENC1, EIF2B3, MTUS2, ANAPC2, CCNL2, ATP5MF-PTCD1, AC009093.2, TDRD3, RNFT1-DT, ENSG00000263063, RIPK1, ENSG00000272172, DOCK7, LOC101928516, SWI5,
NRDE2, GRHL2, HS6ST2, CALM3, COX20, LOC124900198, AC009093.4, TBL3, NRSN2, MBD6, ZNF555, CLDN6, ITPR3, ZEB1-AS1, PTPRT-DT, ENSG00000279613, KRT86, ENSG00000228154, UPF3B, TATDN3, LRBA, ACTG1, LHFPL5, TAFAZZIN, RAB31,
SEC22C, ENSG00000241947, MIR3663, ENSG00000237753, SYT5, STX18-AS1, INAVA, LOC100996437, NUDCD2, KPNB1-DT, NCEH1, QDPR, AK7, ABHD13, PRELID3A, AC132872.2, RNA5SP456, WSCD1, POLR1H, NPTN, NBPF3, PGAP4, WDR24, COXFA4, CHD3,
BBS2, MALT1, SAP30, ACTR5, ARHGAP10, FNDC3B, LCDR, PCAT19, LINC02372, RNU6-398P, ETFDH, ENSG00000272259, MIR4525, MAFK, KRT80, STMN1, PSD3, ENSG00000226886, TRIOBP, LINC01108, NDUFS6, SMO, ENSG00000277496, CHAMP1, FLJ33534,
FMO4, SLC35G1, AL162412.1, LATS2, MACF1, LRRC23, POLR2G, AC142472.1, SEMA4B, SH3TC2, AC104640.1, ENSG00000215177, PRELID3B, RGL1, EEF1D, RNU6-410P, ENSG00000224467, NEURL1B, GSEC, GYG1, SSBP1, RPS15A, ENSG00000248925, KHDC1-AS1, PYGO2,
ENSG00000244265, ADGRE3, ITGB8, DPYSL2, CPSF6, DGUOK, SMIM7, IQGAP1, COG2, ADAMTS14, CHMP1A, AL353699.1, ELP3, SNORD58A, CSMD1, EAF1, DENND2A, SON, TLE4, GAD1, LPXN, CHD7, BTN2A3P, BTBD10, HTT-AS,
MBP, ZNF608, PLXNA4, BPNT1, AP005482.2, REX1BD, NDUFV1, GIPC1, TRIP12, RASSF1, SLC26A11, ZMPSTE24, PDHB, TNFSF13B, AC104260.1, ENSG00000231881, SGCB, CSTF1, AF129075.2, NAT9, VANGL1, ENSG00000230641, NFATC2IP, ENSG00000255790, TRBV8-1,
SAMD5, LOC124904048, SYS1-DBNDD2, SSR1P2, SSC4D, DAND5, ENSG00000233033, IGFLR1, EFCAB6, B3GALT6, STXBP4, APEX1, TTC14-DT, EIF5A2, BBOF1, RAD52, AHI1, ZNF235, NSUN4, CHMP5, ENSG00000261071, PALB2, BCKDHA, KCP, DNAAF4,
AC079305.3, ZNF20, SAMD13, POMZP3, NFX1, SCAI, SMAP2, AL359555.1, MEAF6, CTR9, ENSG00000231441, PHF5A, IER5, CCDC74BP1, ZNF549, CD82, TMEM274P, RAPGEF5, BICDL1, BMPER, PFKFB2, STRN, SDF2L1, GARRE1, MIR7-3HG,
WASF1, ENSG00000247324, VAV3-AS1, JSRP1, RASL11A, DNAJC10, AC092745.1, DDX51, EIF4G2, RSAD2, MPST, ZFAND2A-DT, GRWD1, PLIN5, SPC24, ENSG00000251670, LOC100130612, CARD19, TTC21A, ZFPL1, CALM2, ISL1-DT, PDIK1L, NSUN3, ZBTB17,
SHROOM2, LINC02777, LINC02944, CRBN, CSNK2A2, CHCHD10, DOCK10, MYLK3, CFAP46, RPL17, ACHE, ZKSCAN2, MEX3D, ENSG00000119812, PPP1R18, FBXO25, UHRF2, PHC1, NRP1, TK2, DNAAF11, ZNF526, AL117335.1, VWA3A, MT-RNR2,
PHF13, MTX3, STK11IP, ANKRD13D, TEFM, CORO1A, AL034376.2, FAM131B, DHCR7, SNORA74, AL049597.2, LOC101927687, FIG4, RUFY1, AL023806.2, DAP-DT, TEX19, TSG101, NCLN, TBC1D8, ORAI1, ENSG00000248702, PTPN14, ENSG00000264070, YIPF4,
AC025752.1, TSR3, FAM27C, TIMELESS, VAMP1, PIGH, CXorf58, CXXC4, MYADM, PITPNM2, AKAP8L, AC124067.4, RYK, COMMD8, PPIL3, TMEM50B, ZNF628, TRNAU1AP, SHISA5, SYTL1, TP53I3, MKKS, LAMTOR2, SKP2, UBE2D3,
IGSF11, NFIA, HOXB13, CTTN, RIMS1, BAIAP2-DT, NUDT10, LINC02240, ENSG00000255166, MTFR1, IGDCC3, MAP3K6, SRRM2, CLDN16, SERP1, CNRIP1, PHKG1, APOO, MAPKAPK5, SETMAR, ELOC, SPATA2L, PCNX4, ADAMTSL1, COL24A1,
HCRTR1, CENPF, AF181450.1, ENSG00000250522, RNU2-49P, AKAP6, PIGA, LINC00664, ARL6, SLC17A9, HNRNPF, POU3F2, HLA-DMA, RN7SKP276, CTPS1, BAZ1B, FBXL19-AS1, A1BG, ENSG00000270477, PTP4A1, NEURL2, ALDH3A2, STX16, HCFC1R1, MIR4674,
PPP4R1, AP001972.4, PLEKHA5, PRUNE1, AC012358.3, PRPF39-DT, MOK, ZNF346, NDUFS1, LHX9, ENSG00000259867, CABIN1, ENSG00000256566, BRI3, DUBR, ZNF826P, PSMB4, HMGN1, ENSG00000272562, C1QTNF1-AS1, ENSG00000224647, LOC124901525, PDPK1, ERO1B, ENSG00000256028,
MTAP, ASXL1, MGAT1, NOL4, BLOC1S2, PI4K2A, ZNF286B, PPIL2, AGBL5-AS1, CNIH2, ENSG00000265799, TSPAN9, FKBP1B, GPT2, TMEM97, TBC1D23, TMCC1-DT, NOPCHAP1, TRAF2, ACADSB, KCNC1, LIPG, ZNF442, RPS17, ENSG00000250644,
KIAA1614, SREBF1, TRAPPC6A, AC140725.1, GS1-24F4.2, IRF2-DT, SSR3, COMT, RCBTB1, CPVL, POC5, SLMAP, RPL5P33, NEU3, RIC8A, OTULIN-DT, GPALPP1, LIN7A, ENSG00000257818, RBM28, PLEKHM1, CTSA, ZNF653, ENSG00000233871, CHADL,
GLRX5, GLUD1P3, ENSG00000235497, DDX54, PCCB, MAP4, INHA, OLMALINC, INSIG1-DT, SRP14-DT, ENSG00000278918, SLC35F2, TCF3, ENSG00000124224, PATJ, NUP155, IPO11, TSPAN33, KAT14, AP001062.2, LPP, PPP3CA, POLR2J3-UPK3BL2, AGAP3, FMC1-LUC7L2,
BCL11B, MTMR2, ENSG00000273571, BTD, AP005432.1, BCL7B, LINC00957, AL355870.1, MIR6877, TPMT, ENSG00000272459, WDR1, ENSG00000250740, PLEKHG1, SEC1P, ENSG00000275386, FAM107B, AC011498.1, MAMSTR, CAMTA2, RPS23, NOM1, SLC71A1, ENSG00000255122, AC010997.5,
DBNL, SUGT1P4-STRA6LP, TSPEAR-AS1, TRIM41, ADM5, PEX13, C6orf89, CCDC195, ATP23, DMRTA2, ENSG00000281010, KSR2, AL050403.2, SCAF8, TSACC, THOC5, DHX36, LRRC3B, ITPR1, SCAND3-AS1, SMPD4, BTBD3-AS1, CYSTM1, CLCN2, PPP4R3B,
CACNG6, COX10, ERF, SPECC1, MED10, ASB5, STN1, RDH13, ACOT11, EIF5B, SNX15, EFNA1, SLX9, MAGT1, SPTSSB, ZHX1, PKP2, TMSB10, AL807752.2, CAV3, FKRP, NEK9, ENSG00000275945, DEPTOR, TMEM51,
MAP3K9, MYL11, ENSG00000226419, TTLL3, ARL8B, KCTD2, USP6NL-AS1, ENSG00000271380, ENSG00000230438, ENSG00000220412, EXOSC4, ABCB10, SMARCA4, ZNF71, CIDEB, KAT6A, SNHG31, TMEM86A, YPEL3-DT, E2F6, PNRC2, EPB41L4A, MRPL1, KCNJ10, ZFYVE28,
ENSG00000256589, ENSG00000217372, ANO8, LYRM7, RBX1, SLC33A2, TRIM75, GALE, ATXN2, ENSG00000267174, ENSG00000279840, CCDC25, ENSG00000267322, AKAP11, CTNND2, USP14, AC010327.5, DIPK2A, SCG3, ENSG00000243538, ILF3, HCG9, ENSG00000251357, AFDN, DDX19A-DT,
RNF115, MIGA2, CPXM1, COX10-DT, IGFBP5, LRRC49, RAD51B, TEAD2, TFIP11-DT, FPGT-TNNI3K, MT-TS1, PRKAG1, AC004908.2, RIF1, ENSG00000253603, ATG4B, PANK1, TSKU, RNASEH2B, LOC100289230, CTHRC1, MPZL3, ATF2, WFDC2, LINC00240,
CCDC71, SEPTIN11, MAP3K13, NOD2, CHCHD4, STUB1, SLC2A4RG, ING2, A1BG-AS1, ENSG00000248227, NELFE, ATE1, PKM, ATP11B, EIF3A, AC079336.1, PPIE, DCHS1, NT5C3A, CCDC148, SELENOS, CHRNB2, ZNF419, ZBTB45, PPIC,
NAPA, ENSG00000228322, ZNF569, MRS2, ENSG00000228175, TCFL5, CTNNAL1, RAD50, ELOA-AS1, RPP30, RPL23AP21, NF1, SENP7, AC027644.3, RNF121, AP005202.2, NYNRIN, FGFR4, ENSG00000250634, MTIF2, TMEM52, ENSG00000255159, IGLV1-36, SOAT1, ENSG00000228624,
RNU12, RPL23AP7, PAQR9, ENSG00000280893, ZNF77, PCID2, PSMD5, ENSG00000273217, LLGL1, MRPS9-AS1, FAM131B-AS2, RMND1, SEMA5B, YTHDF1, GFPT2, BEND6, INSYN2B, STIL, AL163953.1, GATD1, PSMC3, AKR1B1, PRDM2, SHOC2, TBC1D19,
INTS6L-AS1, ENSG00000203804, MAF1, SPAST, AMOTL2, CLMN, EIF3E, LSG1, RAB7A, ENSG00000223458, ZNF385B, TGFBI, AC000067.1, SBDS, OTUB1, AC002310.4, DPF2, SUGT1, TMEM41B, AURKAIP1, PNPLA2, WDR6, SCYL1, ITGA3, KMT2A,
RAB40B, RABGGTB, TMEM234, ARAP2, ZKSCAN4, AC127024.2, ENSG00000231369, ENSG00000264289, ATG12, DLX2-DT, PPIAP68, ANGPTL6, PCGF3, CFAP74, RDH10, COMMD1, SPCS2, ALG3, HADHB, FSTL5, CLN6, ZBTB9, ITGA9, GID4, CSPP1,
MSANTD2-AS1, ENSG00000226968, AL669970.2, MRPL12, ABHD12, KCNH7-AS1, ARHGAP4, KCTD15, ZNF211, MASTL, AC129492.2, NCKAP5, AC008115.3, ANKRD6, ZNF75A, LINC00652, SPATA13, THBS3, SHPRH, SPPL2B, MCF2L, EP400P1, STAC3, PDE2A-AS1, SNX6,
ENSG00000279957, GNAT2, NAXD, ACBD4, RBL2, LINC00869, MSL3, ZSWIM5, ZNF200, SPTAN1, ERC1, GAPDH, ENSG00000228737, ENSG00000258666, MAL2, SIL1, ZNF557, NELL2, HAUS1, PEG10, TNS1, MTTP, ENSG00000263020, C12orf75, CRYAB,
PCNT, AC145207.7, VPS26A, SENP1, SPRYD3, ENSG00000267748, ADAMTS1, MIR609, AP003419.2, GSK3A, FAM228B, CBLL1, ENSG00000272931, MYCBPAP, CCDC92, FGD3, NPAS3, UCK2, AL391262.1, JAKMIP2, ADSS1, PURB, USP6NL, ETV4, RAPGEF3,
ALG10B, ATP2B1, IQGAP3, LNCATV, TGFBR3, EIF2S1, SEMA3E, HAPLN2, FAM53A, COPZ1, SLC5A3, PPARA, MIR3154, MIS18BP1, NPHP3-AS1, MFAP2, TRAM2, RNF4, SCML2, CHCHD2, RIMS3, AC074011.1, ENSG00000257953, CAPN7, LOC100507250,
KDSR-DT, NRXN3, ENSG00000259685, ZNFX1, SAFB2, PUM2, GSN, EXO5, ATOH8, RAB5A, TEDC2, RARA-AS1, AF213884.3, RIPOR3-AS1, ENSG00000244619, MEF2C-AS2, CLMAT3, FBXO17, SLTM, LOC102723566, NFIB, SANBR, CIB4, ABCC3, ENSG00000229751,
ZMYM2, AKT1, LINC01275, OXNAD1, PRSS51, HMX3, MIR193A, TMEM132E-DT, PIH1D1, MN1, UTRN, ENSG00000253889, PPID, TNNI1, ZRSR2, ACKR2, POLR3E, HLA-A, TNNI2, AP000842.1, MTA1, PRIM2, ENSG00000256591, SYNJ1, RBBP9,
MIDEAS, KDM7A, ATP1A1, MBOAT7, MRPL50, TSN, SLC46A1, FICD, ENSG00000264488, KLF3, DHFR, RNU6-559P, ZNF793-AS1, NMD3, AFG2A, MTERF4, AC087672.1, GOSR2, ZFP37, AC009041.1, CPA5, NEPRO-AS1, ZNF595, H2AZ1, TNFRSF10C,
SYNE3-AS1, RANBP9, GAL3ST1, THAP9-AS1, SYCE3, STX12, CCDC138, HSPA13, FARP2, TAS1R1, ZNF433-AS1, ENSG00000228453, UBE2D4, ATXN2L, ENSG00000280744, ZIC3, PPP3CB-AS1, GFM1, MAN2B1, ENSG00000203706, SHISA9, SLC12A9, HECA, ZNF501, CLIP3,
AIFM1, PRDM15, ZNF737, OSBPL7, XNDC1N, PTPRU, ENSG00000266794, AL392046.1, ELL, KLHL24, STAG3, RRBP1, GRK6, LDB3, GALNT1, ZEB1, BBS1, ITPR2, CCSAP, FN3KRP, ACADM, IGKC, AC022367.1, TTC13, ZNF321P,
KIAA1191, COX7C, IGDCC4, MSMP, ZFP14, VRTN, TTC28, CASC18, CYB5R5, ENSG00000237499, ERCC2, CIDECP1, ZNF548, AC019254.2, SLC66A2, ARHGAP24, SDC2, CCDC51, TRGV4, PNPT1, COPS8, FAT1, MYO1D, DNTTIP2, PWP1,
EMC3, ENSG00000169093, AC005597.1, ARHGAP44, EBPL, MIR762HG, USP8, HM13-AS1, AC083801.2, VPS29, ABHD11, SLC7A1, VMAC, SLC38A2, GNB1, PNPLA6, LOC124904795, POGLUT3, PAFAH2, KATNBL1, AP5S1, AC120024.1, TMEM243, BTG3-AS1, CECR2,
PKD1L2, MED12L, RBAK-RBAKDN, IZUMO1, FBXW2, LINC03016, EHMT2, LIG1, KCTD18, RNU4-60P, NQO2-AS1, ZNHIT3, RABGAP1L, GBX2, MAMDC2-AS1, AL139384.2, NR2F1, MSLNL, KLF2-DT, TOGARAM2, MOCS2, ENSG00000245910, NUF2, PRPF40B, NCAM1,
CCDC140, CDHR3, CHMP3, ZNF696, POLR2M, PITPNC1, ENSG00000283533, SCAMP2, ACYP1, ENPP7P1, GLI4, DPYSL5, AC027287.2, CPOX, FHL1P1, ENSG00000260420, TRAPPC6B, ENSG00000281656, TLX3, LRRC57, GNG12, PRPSAP1, AC108868.2, CBR4, ENSG00000254929,
RPL35A, TRIAP1, ELF2, RRAGB, ERGIC1, JARID2-AS1, DPF1, AL023806.1, PUS3, ZC3H14, LOC105371574, PLEKHA1, TBCD, SNORA7A, ZNF687-AS1, PSMB1, TMEM200C, ANKRD17, ZNF475, SLC8B1, LMBR1, DPCD, ABCB8, IER5L, ATP10D,
NEU1, LOC124905040, SLC25A3, MIR4519, TSPAN5, NLRP14, CHERP, MED15, AC114956.1, POFUT3, ENSG00000133808, IFT43, OAZ2, ZNF500, TRIM37, RACK1, AC024610.2, ENSG00000273596, ZKSCAN1, SLC25A12, WDR54, C1GALT1, TRAFD1, PTPRR, APLN,
ENSG00000279879, ARRDC1-AS1, G6PD, MYO5C, TPH2, AC064807.3, HMGN4, AL662844.4, CCDC66, ADRM1, SLC25A29, TRIM46, TLR10, ODF2L, KCNJ5-AS1, ANKDD1A, TEF, ENSG00000256077, PPP1R16A, FH, MGST3, SYN2, PTGER4, ZNF547, CCDC125,
CTSV, IGLV6-57, ENSG00000267858, ACTR6, SLC25A5-AS1, CCNF, C9orf72, TPI1P2, ENSG00000199218, NRXN2, ENSG00000231703, TRGV3, EIF2AK2, SERPINB6, MXRA7, LINC01497, KIF1C, ENOPH1, LURAP1L, WLS, PRO1804, LZTR1, AC074032.1, TDRP, CFAP299,
PPP1R42, ENSG00000259474, IGFBPL1, EZR-AS1, DNAJB13, DHTKD1, UBA1, KAT8, ENSG00000254811, PSMG4, C3orf70, SEC11C, NIPA2, AP1M1, ABHD14B, ZBTB49, SLC48A1, PTPN12, HOXA6, C12orf76, CD37, LINC01852, HPX, DHCR7-DT, RICTOR,
NAV2-AS4, PHEX-AS1, SDHAF1, KMT2B, POLK, FPGS, FAM76A, MYCL, RBIS, TESK1, TRIP6, MAU2, CCDC14, MDK, TIGD5, ADGRB2, CLDND2, MAPK1, FBXW8, ZNF836, NUCB1-AS1, C19orf73, HMGXB4, MGC16275, PEDS1,
TAF4B, MRPS18A, DNAJC8, SLC16A13, WRN, PBX4, ARHGEF12, TNKS2-DT, RPL9, ARHGDIA, JAM3, HEPACAM2, CCNB1IP1, MIR23A, TTC31, TTC24, SCD5, MT-ATP6, RRM1, C21orf91, SLC44A1, SNORA71D, USP34-DT, TM4SF19-AS1, ANXA9,
POM121L2, GPN1, CEBPB, FUT8, OXR1, ENSG00000276116, FRYL, DMRTA1, UBE2G1, XKR5, ZNF181, MAP4K3-DT, ODF2, OVOL2, SHOC1, CLPTM1L, ADAM33, HAVCR2, PTK2B, PVT1, PFKFB3, DMTF1-AS1, TLN2, AP2B1, TRIM69,
UBE2V1P4, BRPF1, CCDC13, TUFM, ZBED6, TNXB, EP400, SYT17, WASHC5, ZNF644, DAB1, MMS19, TTLL13, ENSG00000233825, AFMID, DDIAS, YIF1B, AL035250.2, ZNF317, RIPOR2, TCEA2, PCDH1, COPB1, PADI1, CDKN2C,
TAF8, TIPIN, CRPPA, DNLZ, ZNF518A, MTURN, LEFTY1, ANKRD42-DT, CSAD, PDS5A, GPR37, ENSG00000215838, SRCIN1, H6PD, POLR2H, TBX21, SEMA3A, MCRIP1, EFCAB11, FKBP3, DPH1, ENSG00000261595, SEC13, TSNAX-DT, MAP2K7,
MYNN, PCGF5, PDE5A, B4GALNT1, CAAP1, SUV39H2, DCAF11, LINC02684, NDRG3, NPIPB2, IL4I1, AL139383.1, SNX18, MSX1, TMEM79, TIMM29, KIF3A, AL357033.3, SNRNP25, TRAF3IP2, ENSG00000258636, RAC3, MRPL51, WNT5B, MTX1,
TTC41P, AC093512.1, INPP5B, MAPDA, FANK1, UBP1, CAP1, CYTH1, ZZZ3, SENP3, DNAJB9, ENSG00000280717, IFNAR1, AC016773.1, ANO3, ZMAT3, VWA3B, ZDHHC2, TCTA, TTC6, AC134682.1, POTEF, ENSG00000242507, PTTG1, CWC15,
KAZALD1-DT, AC103952.1, CYSRT1, TLE1-DT, RBM7, ENSG00000252211, SNAP25-AS1, FKBP1A, RUFY4, ENSG00000261423, SKIC8, ENSG00000243766, TOMM34, ENSG00000245468, DCAF15, AL138966.2, HOXA10, AP2A2, SAMD4A, AC079766.1, AMN1, RALGPS1, ENSG00000246560, ENSG00000266086, MRPL20-AS1,
ENSG00000272657, ENPP7P6, MFSD2A, WSPAR, LGR6, ENSG00000255054, TRDMT1, ARNT2-DT, GLYR1, SETD1A, MYO3B-AS1, ENSG00000278292, RTN4IP1, ENSG00000272502, GPAM, ENSG00000236751, SPRED2, PPP1CA, TMEM161A, TEKT2, SLC39A9, IL15, ARHGEF10, RRN3, HIST1H3B,
WIPI2, ATPSCKMT, CNST, TRAF7, ENSG00000264914, SRD5A1, CCNC, CSTB, MAD2L1BP, TRIB1, CCDC30, KCTD12, RALGAPA1, RPS6KC1, RETREG3, CHMP1B, PELI2, AC125613.1, SERPINI1, TMEM242, SFRP1, ENSG00000279724, PHKA2, SGO2, ASAP3,
SYNE1, ENSG00000272556, LOC124900316, TRO, ZGRF1, ENSG00000267036, MLLT1, MAMLD1, LMLN, SIM2, CERT1, AC104985.2, SOCS7, ULBP2, NKAPP1, IMPDH1, USP13, MBNL2, SLC25A23, FEM1B, EVA1CP1, PSME4, PSMG2, ARHGEF17-AS1, SEMA3C,
PBX1-AS1, CENPL, PYGL, THUMPD2, NUDT6, EPN1, ENSG00000267740, MBTPS1, ENSG00000234350, RNU6-295P, B3GAT3, ADAMTS4, FRG1, LZTS1, PJVK, KIFC2, UNC119B, OTOF, SNORA50C, FKBP15, GATD1-DT, RBMX2, IFNGR1, COX6B2, IKZF2,
DPYSL3, BPGM, IDH1, AUNIP, ZNF527, C11orf71, ENSG00000274500, ENPP7P8, RAE1, AC022726.2, ZNF777, GPR176, NUDT2, TMX2, WFDC21P, MOB3C, ENSG00000224157, ARHGAP42-AS1, THSD1, MRPL32, MNT, LINC03014, CYP2W1, IMPDH2, MCEE,
CEMIP2, KHNYN, LSM2, PLA2G12B, MIR425, TGFBRAP1, BLTP3A, SIRLNT, LDLRAD3, SLU7, STAG1-DT, KLHDC1, CSTF2, ARMH1, GIPC3, SGSM3, ENSG00000223508, LOC105369885, ZNF736, MMAB, EVI5, AKAP7, MIR193BHG, ZNF540, INTS3,
DLGAP1, PCSK6, ZNF341, ASNSP3, LPGAT1-AS1, AC025244.1, INTS12, CIMIP5, SH3GLB2, AP001107.3, MZT2A, NDUFV3, STK32C, ZBED4, OR2S1P, AZGP1P2, MC5R, ENSG00000248235, LINC00639, ENSG00000217801, ITGA6, TLK2, LINC01339, RBL1, TBC1D2B,
NCBP2L, SUFU, ENSG00000280110, PRLHR, ENSG00000278901, ZFAND5, FAM186A, RIGI, MRPS10, DIXDC1, PPP6R1, HGH1, RNMT, NECTIN1-AS1, TEDC1, SUMO1, KIAA1958, RBM26, MATN2, LGALS8, TXNDC16, TWNK, SCAANT1, TCN2, ATG13
